# AGN-PC-0N2Q4F

Organism: Homo sapiens
Source: DSigDB
Evidence: Therapeutic Target Database

Inhibitor (4):
GABRA2, GABRA3, GABRA5, GABRG2
